# forebrain

Organism: Danio rerio
Source: FishEnrichr library Anatomy GeneRIF
Set type: genes linked to the term through PubMed papers that mention both

Genes (118):
- cyp19a1a (cytochrome P450 family 19 subfamily A member 1a)
- klf6a (KLF transcription factor 6a)
- prkn (parkin RBR E3 ubiquitin protein ligase)
- foxg1a (forkhead box G1a)
- unc119a1 (unc-119 lipid binding chaperone a1)
- cyp21a2 (cytochrome P450 family 21 subfamily A member 2)
- lama1 (laminin subunit alpha 1)
- ntn1a (netrin 1a)
- zic2a (zic family member 2 (odd-paired homolog, Drosophila), a)
- sim1a (SIM bHLH transcription factor 1a)
- anos1b (anosmin 1b)
- six3a (SIX homeobox 3a)
- sox4b (SRY-box transcription factor 4b)
- arnt2 (aryl hydrocarbon receptor nuclear translocator 2)
- gdf6a (growth differentiation factor 6a)
- pax2a (paired box 2a)
- lef1 (lymphoid enhancer binding factor 1)
- arhgap18 (Rho GTPase activating protein 18)
- park7 (parkinson protein 7)
- foxp2 (forkhead box P2)
- dmrta2 (DMRT like family A2)
- cdh6 (cadherin 6)
- pcdh17 (protocadherin 17)
- fzd3a (frizzled class receptor 3a)
- sfrp1a (secreted frizzled-related protein 1a)
- satb2 (SATB homeobox 2)
- nrp2b (neuropilin 2b)
- zic1 (zic family member 1 (odd-paired homolog, Drosophila))
- otx2a (orthodenticle homeobox 2a)
- gsx1 (GS homeobox 1)
- crhb (corticotropin releasing hormone b)
- gper1 (G protein-coupled estrogen receptor 1)
- sox4a (SRY-box transcription factor 4a)
- rxfp1 (relaxin family peptide receptor 1)
- ucn1 (urocortin 1)
- nr2e3 (nuclear receptor subfamily 2, group E, member 3)
- sema3d (sema domain, immunoglobulin domain (Ig), short basic domain, secreted, (semaphorin) 3D)
- pdzrn3a (PDZ domain containing RING finger 3a)
- egfl7 (EGF like domain multiple 7)
- slit2 (slit homolog 2 (Drosophila))
- irx1b (iroquois homeobox 1b)
- cnga2a (cyclic nucleotide gated channel subunit alpha 2a)
- tac1 (tachykinin precursor 1)
- s100b (S100 calcium binding protein, beta (neural))
- nrarpa (NOTCH regulated ankyrin repeat protein a)
- kiss1ra (KISS1 receptor a)
- spred2b (sprouty related EVH1 domain containing 2b)
- notch1a (notch receptor 1a)
- kcnk10a (potassium two pore domain channel subfamily K member 10a)
- pax6a (paired box 6a)
- lhx2b (LIM homeobox 2b)
- ctnnb1 (catenin beta 1)
- elovl4b (ELOVL fatty acid elongase 4b)
- ddc (dopa decarboxylase)
- gata2a (GATA binding protein 2a)
- ptprfa (protein tyrosine phosphatase receptor type Fa)
- lhx5 (LIM homeobox 5)
- lhx9 (LIM homeobox 9)
- greb1 (growth regulating estrogen receptor binding 1)
- anos1a (anosmin 1a)
- meox1 (mesenchyme homeobox 1)
- nectin1b (nectin cell adhesion molecule 1b)
- gata4 (GATA binding protein 4)
- smtlb (somatolactin beta)
- ntn1b (netrin 1b)
- avp (arginine vasopressin)
- fgf16 (fibroblast growth factor 16)
- gnat2 (G protein subunit alpha transducin 2)
- galr2b (galanin receptor 2b)
- pou3f2b (POU class 3 homeobox 2b)
- otx2b (orthodenticle homeobox 2b)
- myt1lb (myelin transcription factor 1-like, b)
- fxyd3 (FXYD domain containing ion transport regulator 3)
- nectin1a (nectin cell adhesion molecule 1a)
- ptch2 (patched 2)
- opn1sw2 (opsin 1 (cone pigments), short-wave-sensitive 2)
- chuk (component of inhibitor of nuclear factor kappa B kinase complex)
- ihhb (Indian hedgehog signaling molecule b)
- gnrh3 (gonadotropin-releasing hormone 3)
- nr2e1 (nuclear receptor subfamily 2, group E, member 1)
- med12 (mediator complex subunit 12)
- hey1 (hes related family bHLH transcription factor with YRPW motif 1)
- notch1b (notch receptor 1b)
- tcf7l2 (transcription factor 7 like 2)
- mib1 (MIB E3 ubiquitin protein ligase 1)
- klf7a (KLF transcription factor 7a)
- ascl1a (achaete-scute family bHLH transcription factor 1a)
- nos2b (nitric oxide synthase 2b, inducible)
- opn5 (opsin 5)
- cart1 (cocaine- and amphetamine-regulated transcript 1)
- hcrt (hypocretin neuropeptide precursor)
- elovl4a (ELOVL fatty acid elongase 4a)
- cdh2 (cadherin 2, type 1, N-cadherin (neuronal))
- pomca (proopiomelanocortin a)
- tp63 (tumor protein p63)
- fgf8a (fibroblast growth factor 8a)
- notch3 (notch receptor 3)
- pals1a (protein associated with LIN7 1, MAGUK p55 family member a)
- pitx2 (paired-like homeodomain 2)
- cdon (cell adhesion associated, oncogene regulated)
- spra (sepiapterin reductase a)
- zic4 (zic family member 4)
- crmp1 (collapsin response mediator protein 1)
- prune2 (prune homolog 2 with BCH domain)
- mul2 (mitochondrial E3 ubiquitin protein ligase 2)
- fgf10a (fibroblast growth factor 10a)
- noto (notochord homeobox)
- sec61a1a (SEC61 translocon subunit alpha 1a)
- fez1 (fasciculation and elongation protein zeta 1 (zygin I))
- pvalb7 (parvalbumin 7)
- slc6a3 (solute carrier family 6 member 3)
- spry1 (sprouty homolog 1, antagonist of FGF signaling (Drosophila))
- cyp19a1b (cytochrome P450 family 19 subfamily A member 1b)
- bsx (brain specific homeobox)
- nxph1 (neurexophilin 1)
- nrarpb (NOTCH regulated ankyrin repeat protein b)
- 799086
- dbx1b (developing brain homeobox 1b)
